Transcription factor: Arid3b (AT-rich interaction domain 3B)
Species: Mus musculus
Database: TFLink, small- and large-scale evidence

Targets (2):
Igh, Igh-VJ558
